microRNA set: ST13P20
Species: Homo sapiens
Database: miEAA, NPInter mature

microRNAs (3):
hsa-miR-326 hsa-miR-330-3p hsa-miR-665
